Organism: Homo sapiens
Source: Comparative Toxicogenomics Database

Marker or mechanism genes (12):
- CHRNA7 (cholinergic receptor nicotinic alpha 7 subunit): PMID 19898479
- FKBP5 (FKBP prolyl isomerase 5): PMID 25115650
- MIR9-1 (microRNA 9-1): PMID 22253472
- APOE (apolipoprotein E): PMID 32057829
- MAGI2 (membrane associated guanylate kinase, WW and PDZ domain containing 2): PMID 25653350
- RAI1 (retinoic acid induced 1): PMID 19116176
- NOS1 (nitric oxide synthase 1): PMID 25511929
- SELP (selectin P): PMID 25451969
- FXN (frataxin): PMID 26954031
- MIR153C: PMID 22253472
- AGT (angiotensinogen): PMID 26954031
- SNCA (synuclein alpha): PMID 32278788

Therapeutic target genes (6):
- CCK (cholecystokinin): PMID 27565679
- NGF (nerve growth factor): PMID 22666365
- NMNAT1 (nicotinamide nucleotide adenylyltransferase 1): PMID 27822499
- NPY (neuropeptide Y): PMID 32956829
- NTN1 (netrin 1): PMID 29162556
- UBE4B (ubiquitination factor E4B): PMID 27822499

Disease: Neurobehavioral Manifestations
Identifier: MESH:D019954
